Organism: Homo sapiens
Source: Enrichr library Jensen COMPARTMENTS
Set type: proteins located in a subcellular compartment
Resource: http://compartments.jensenlab.org/

Genes (51):
EAF1, USPL1, SMN2, SMNDC1, EFTUD2, ICE1, ANKS1B, FMR1, SIRAL1, HSPB7, DDX46, TAF9, PRPF3, NPAT, GAR1, TRIM22, ARIH1, PHAX, NOP10, U2AF1, HINFP, SMN1, LSG1, RDM1, COIL,
FBL, OIP5, XPO1, NHP2, ZPR1, CDK2, ELL, ZNF473, WRAP53, SART1, PRPF4, NOLC1, TGS1, ZC3H8, TOE1, LSM10, NOP58, FRG1, ICE2, DKC1, ANGEL2, SART3, SRRM2, ISG20, DDX42,
PRPF31

Gene set: Cajal body
